regulation of transmembrane receptor protein serine/threonine kinase signaling pathway
Gallus gallus, Gene Ontology annotations

Any process that modulates the rate, frequency, or extent of the series of molecular signals generated as a consequence of a transmembrane receptor serine/threonine kinase binding to its physiological ligand.

Identifier: GO:0090092
Synonyms: regulation of transmembrane receptor protein serine/threonine kinase signalling pathway
Parent terms: is a regulation of signal transduction
Regulates: regulates cell surface receptor protein serine/threonine kinase signaling pathway
Child terms with annotated genes: regulation of transforming growth factor beta receptor signaling pathway (55); regulation of BMP signaling pathway (59); regulation of activin receptor signaling pathway (10); positive regulation of transmembrane receptor protein serine/threonine kinase signaling pathway (50); negative regulation of transmembrane receptor protein serine/threonine kinase signaling pathway (64)
Aspect: biological process
Evidence codes: IEA electronic annotation

Genes annotated directly (1):
- BMPER (BMP binding endothelial regulator): involved in, IEA

Further genes annotated to more specific terms (119):
- SMURF2 (SMAD specific E3 ubiquitin protein ligase 2)
- A0A8V0YA64
- CD109 (CD109 molecule)
- CRKL (CRK like proto-oncogene, adaptor protein)
- BMP5 (bone morphogenetic protein 5)
- OVOL3 (ovo like zinc finger 3)
- INHBA (inhibin beta A subunit)
- SORL1 (sortilin related receptor 1)
- SIRT1 (sirtuin 1)
- SHH (sonic hedgehog)
- ADAMTSL2 (ADAMTS like 2)
- SCUBE3 (signal peptide, CUB domain and EGF like domain containing 3)
- SFRP4 (secreted frizzled related protein 4)
- SOSTDC1 (sclerostin domain containing 1)
- ZNF423 (zinc finger protein 423)
- CIDEA (cell death-inducing DFFA-like effector a)
- KDR (kinase insert domain receptor)
- BAMBI (BMP and activin membrane bound inhibitor)
- ZNF451 (zinc finger protein 451)
- LOC429249 (IgGFc-binding protein-like)
- NGLY1 (N-glycanase 1)
- BMP10 (bone morphogenetic protein 10)
- HIPK2 (homeodomain interacting protein kinase 2)
- GPR155 (G protein-coupled receptor 155)
- RNF165 (ring finger protein 165)
- TNFAIP6 (TNF alpha induced protein 6)
- CILP (cartilage intermediate layer protein)
- TGFB2 (transforming growth factor beta 2)
- HTRA3 (HtrA serine peptidase 3)
- FBN2 (fibrillin 2)
- SNW1 (SNW domain containing 1)
- NOG2 (noggin 2)
- GDF11 (growth differentiation factor 11)
- BMP4 (bone morphogenetic protein 4)
- FKBP8 (FK506 binding protein 8)
- FSTL3 (follistatin like 3)
- WFIKKN1 (WAP, follistatin/kazal, immunoglobulin, kunitz and netrin domain containing 1)
- NREP (neuronal regeneration related protein)
- GDF6 (growth differentiation factor 6)
- SKI (SKI proto-oncogene)
- BCL9L (BCL9 like)
- FBN1 (fibrillin 1)
- PPP1R8 (protein phosphatase 1 regulatory subunit 8)
- RBPJ (recombination signal binding protein for immunoglobulin kappa J region)
- CREBBP (CREB binding protein)
- INHA (inhibin alpha subunit)
- RBPMS2 (RNA binding protein, mRNA processing factor 2)
- FLCN (folliculin)
- TMEM53 (transmembrane protein 53)
- SPRED1 (sprouty related EVH1 domain containing 1)
- SOX11 (SRY-box 11)
- SDCBP (syndecan binding protein)
- LEMD3 (LEM domain containing 3)
- VEPH1 (ventricular zone expressed PH domain containing 1)
- INTS9 (integrator complex subunit 9)
- SOST (sclerostin)
- ACVR1B (activin A receptor type 1B)
- SKIL (SKI like proto-oncogene)
- FERMT1 (fermitin family member 1)
- MPP5 (membrane palmitoylated protein 5)
- BGN (biglycan)
- UBE2O (ubiquitin conjugating enzyme E2 O)
- ZNF703 (zinc finger protein 703)
- ANXA2 (annexin A2)
- ADAM17 (ADAM metallopeptidase domain 17)
- BMP6 (bone morphogenetic protein 6)
- FST (follistatin)
- PRDM16 (PR/SET domain 16)
- BMPR1A (bone morphogenetic protein receptor type 1A)
- STRAP (serine/threonine kinase receptor associated protein)
- SKOR1 (SKI family transcriptional corepressor 1)
- LOC693258 (noggin 4)
- CDH5 (cadherin 5)
- CEP128 (centrosomal protein 128)
- CHRDL1 (chordin like 1)
- SPRY1 (sprouty RTK signaling antagonist 1)
- NOTCH1 (notch 1)
- NUMA1 (nuclear mitotic apparatus protein 1)
- CHRD (chordin)
- DAB2 (DAB adaptor protein 2)
- HSP90AB1 (heat shock protein 90 alpha family class B member 1)
- VWC2 (von Willebrand factor C domain containing 2)
- PMEPA1 (prostate transmembrane protein, androgen induced 1)
- ATOH8 (atonal bHLH transcription factor 8)
- SPRY2 (sprouty RTK signaling antagonist 2)
- BMP7 (bone morphogenetic protein 7)
- FBXL15 (F-box and leucine rich repeat protein 15)
- ILK (integrin linked kinase)
- ELAPOR2 (endosome-lysosome associated apoptosis and autophagy regulator family member 2)
- CER1 (cerberus 1, DAN family BMP antagonist)
- LATS1 (large tumor suppressor kinase 1)
- GIPC1 (GIPC PDZ domain containing family member 1)
- WFIKKN2 (WAP, follistatin/kazal, immunoglobulin, kunitz and netrin domain containing 2)
- GDF5 (growth differentiation factor 5)
- NOG (noggin)
- LATS2 (large tumor suppressor kinase 2)
- CHRDL2 (chordin like 2)
- GDF2 (growth differentiation factor 2)
- EP300 (E1A binding protein p300)
- THBS1 (thrombospondin 1)
- SPG20 (spastic paraplegia 20 (Troyer syndrome))
- LRP2 (LDL receptor related protein 2)
- VASN (vasorin)
- ZEB2 (zinc finger E-box binding homeobox 2)
- CYR61 (cysteine rich angiogenic inducer 61)
- SULF1 (sulfatase 1)
- CRB2 (crumbs 2, cell polarity complex component)
- STUB1 (STIP1 homology and U-box containing protein 1)
- SMAD6 (SMAD family member 6)
- VWC2L (von Willebrand factor C domain containing 2 like)
- TRIM33 (tripartite motif containing 33)
- GREM1 (gremlin 1, DAN family BMP antagonist)
- LDLRAD4 (low density lipoprotein receptor class A domain containing 4)
- TWSG1 (twisted gastrulation BMP signaling modulator 1)
- BMPR2 (bone morphogenetic protein receptor type 2)
- STK11 (serine/threonine kinase 11)
- ATVR1 (serine/threonine-protein kinase receptor)
- ITGA3 (integrin subunit alpha 3)
- DACT2 (dishevelled binding antagonist of beta catenin 2)
